Organism: Homo sapiens
Source: TISSUES (Jensen lab), knowledge channel; confidence from 1 to 5
Aspect: BrendaTissueOBO

Genes annotated directly: confidence 4, UniProtKB-RC (901):
LMBRD1, ABRAXAS2, CYRIB, PDXDC1, TBCB, CDH6, FMNL1, TTR, PPP2R5D, JADE3, KAT6A, LAT, ATP13A1, DGCR2, JAG1, ORAI1, DCLRE1A, PMPCA, SNX19, A1BG, KLHL3, SLC35D1, FLT4, ENTPD5, COL6A3,
TRPM2, IL15, ZNF224, PPM1F, ADGRG6, CP, CHL1, RNASE4, HEMGN, IQGAP1, TMED5, FHL1, C6, BLTP2, TGFB1, VENTX, TARM1, BBX, C3, CDADC1, RRS1, CSPG4, BBIP1, SMC1A, TOMM20,
POC5, SOD3, MAFB, AP2M1, HNRNPF, WAPL, GGA3, NUP93, UBE2D1, CACNA2D1, AMBP, MTRES1, ROMO1, BCLAF1, ICAM1, CA11, ADGRL4, TM4SF1, HBA2, LCAT, CCNL2, RAB21, URB2, ZNF33A, REV3L,
SAA4, BACE2, LRP1, FREM2, ARL6IP5, TLX2, MDGA1, CENPN, CD34, GPN3, AGT, PLXND1, TNFRSF18, HNRNPA1, QSOX1, PRDX6, VNN1, F13B, SUSD6, PRG2, MORF4L2, PHF3, TMEM139, SMG7, ERCC5,
TAGLN2, TSPAN33, ICAM3, CCDC14, A8MZD0_HUMAN, F8WBD0_HUMAN, SHH, LAPTM4A, RHAG, PLXNB1, SRSF2, ZNF142, SERPINA10, MBIP, TSC1, ABCC5, VGLL4, RSRC1, EEF1G, ICE2, B2M, TOPBP1, ATF1, LRG1, DCPS,
CNDP1, RBM10, C4BPB, SERPINA4, SH3BGRL, TXNDC9, CLU, ITGA1, BNIP3L, UQCRC1, EIF2AK1, P2RY14, PSMD5, LYVE1, FXYD5, JAML, ACSL6, CETP, ITSN1, CD163, SERTAD2, VNN2, CPQ, RSL24D1, PTPRS,
MED24, ZNF256, TNIP1, TNC, AHI1, VCAM1, RCOR1, FAT2, IL33R, FLI1, CLEC12A, CNTN2, ZNF592, PVR, PPIE, SERPING1, DNAAF2, ITSN2, AZGP1, MYLIP, RPUSD3, HSPG2, ADAMTS13, DEFA4, UPF1,
APOL1, C9, ARL17A, POLD3, EDEM1, TNFSF11, MPST, HSPH1, LSM5, MMRN2, GALNT12, MAGED1, IGFBP5, ANGPT1, ABLIM1, DHX34, ROBO4, SNX17, THBS1, CCNL1, DENND4A, HOXA9, APOA2, GRB10, SERPINA5,
RIDA, IL6ST, CWC27, SPG21, PSME4, ITGB3BP, RAD21, LAPTM5, ZDHHC17, ICAM2, LCOR, MDK, LIMS1, GSX1, SEC24C, HGFAC, ALCAM, SPCS2, FLT3, TIMM10B, SIGLEC12, ARHGEF6, KNG1, SIRPB1, ITIH3,
NIPA1, GBF1, TYMS, CCT5, TRIM14, C1QA, CDHR5, IGFBP3, BZW1, LDHA, RNF144A, PICALM, AFM, RARA, NUP160, HIGD1A, ATAD5, JOSD1, CREBL2, POP1, KIF14, NUP62CL, ATP6V1C1, ECM1, TDRD9,
SLC9A6, A2M, OLFM1, LPIN1, PLXDC2, ZNF516, SUV39H2, ITIH1, HMGN1, ACAP2, LEPR, GANAB, E2F3, ARHGAP11A, POFUT1, SUSD2, PRIM1, GXYLT1, F2, GIT2, SUPT6H, ADAMDEC1, CKAP5, PARP4, PSMC1,
SHBG, PHYHIP, UBAP2L, MEGF8, L1CAM, SERPINB9, ACAD10, SERPINB10, KCTD2, KAT6B, CCT8, APPBP2, NTRK2, CHST7, MERTK, PON3, TIMM17A, PARP11, MYEF2, SLC39A14, PPP2R5C, RASSF2, RIPOR2, BCHE, POSTN,
MED12, JADE2, IKZF1, CPB2, NCOA6, SERPINC1, EIF4A3, EMC1, TUT4, MARCO, MTERF2, NHEJ1, PDCD11, DIRAS3, SPIDR, CLEC3B, APOD, FXYD2, USP10, PHF21A, EAF1, APOH, B3GNT2, SUMO2, OSER1,
PSMA1, SELENOP, PTPRJ, MESD, BTD, ANPEP, SDHD, SF3B3, RABL3, RRP1B, TRNT1, CMTR1, TTLL4, MRPL24, CFP, HMGN5, TBC1D5, PCLAF, PROS1, ECI2, SUZ12, TSR3, RBBP4, IFI16, ARHGAP45,
FGFR1, PCNA, WWP1, NABP1, HELZ, CLTC, ADGRF5, SLK, ZNF16, PRG4, PTN, TRAM2, TTC9, MLL4_HUMAN, EFTUD2, C1S, MLLT11, FGA, CTSD, OPTC, ZNF189, IDI1, C8B, TATDN2, HBA1,
IP6K1, MACROH2A1, CSF1R, MAN2A1, PGLYRP2, OSTN, SUMO3, APOC4, RHD, ADTRP, C1R, CHEK1, ITGA2B, PSMD6, CLTRN, SERPINF2, SEC61A1, GTF3C3, KLKB1, DLGAP5, ARHGEF7, SERPINA1, SERPINA6, KLHDC10, TSFM,
GYPA, NPM1, DDOST, ARL17B, PPARG, STOM, RANGRF, FCN2, PUM1, MYDGF, SEPTIN6, EXOC1, IL1RN, CD14, UBXN4, IL23R, YWHAZ, DVL3, XG, RABEPK, MAD2L1BP, CUL7, GRN, CDH13, IGFALS,
ASAP1, CPNE9, TMEM131, GNPDA1, CEP57, DGKD, BMX, LYPLA1, AHSG, CHMP5, WDR43, FOXO4, ARHGAP4, SIRPA, F5, RPL7, ANGPTL6, KDM5D, DBH, AVL9, C2CD3, DMAC2, LCN2, SPANXC, MFN2,
IHH, KIT, MEX3C, VASN, TUBA1C, EVI2B, PLAGL2, NKX1-2, DAZAP2, GAA, SMIM13, SETDB1, APCS, MST1, DPEP2, MCM2, JAG2, SINHCAF, ASAH1, IQCB1, CHMP1A, ESPL1, FN1, RIMS3, AOC3,
RIC1, WWP2, CISD1, CR1L, CTDSPL2, CCL14, CDKN2D, C4A, CTR9, GINM1, MTFR1, JAM2, NUP35, HMGXB3, SERPIND1, LARP4, UBE2V2, CNTN4, RRM1, CFH, PTP4A2, UBE2B, SERPINB4, KPNA1, POMP,
SRP9, APOC2, IST1, POLR2L, ESRP1, CCND2, SCARF1, HBG2, SAFB2, DNA2, RHCE, SPARCL1, H3BML4_HUMAN, ARF4, CDC123, PGLYRP1, SUB1, ASMTL, JKAMP, UQCR10, PSG4, EMC2, DEPDC7, STIL, UBE4A,
BCAM, YPEL3, USP6NL, TAL1, CCL8, FGG, CPSF7, ANKS1A, ZNF253, SELL, IFT46, SLC3A2, CTSL, DIP2A, XRCC4, MORC3, OGDH, ZNF257, NUP205, LAMC1, HYOU1, NRAS, CREBZF, PXDN, KDM3B,
MAGEA3, UGT2B10, MRPL35, CXCL11, TF, IPO5, KTN1, 61E3.4.4-001, PNPLA8, GTF3C2, EAF2, DPH6, CCNH, APOF, NXT2, PROC, F8, CPN2, CDH5, RBM34, UBE3D, PIEZO1, BTBD8, BAD, EIF4A2,
DUSP13B, ERAP2, CFHR1, C9orf78, YBX1, BZW2, AGAP2, POLR2J, TIMP1, TOMM6, C8A, CDC23, APP, TASOR, JCHAIN, CBX3, NEDD4, H6PD, LPGAT1, HRG, GFI1, CFB, LDLR, CD109, COA7,
HBG1, FDPS, RALBP1, ITIH4, EXOSC7, APEX2, ZC3H3, GATA1, KRCC1, F13A1, SERPINA7, ARMCX3, RNF10, VWF, MINPP1, MRPL19, PASK, MSX2, MFAP4, DPP4, GNAS, LAMB1, KLRG1, CAPG, ORM2,
ADAMTSL4, PLTP, TPMT, ADAM9, RPE, STARD8, PAMR1, H3BN98_HUMAN, EIF3E, HERC3, ADCY7, PLAC8, LPAR4, DHX38, NCAPH, NIPSNAP3A, UBE3C, SULT1B1, KPNA2, OSTF1, ITGB1, LUM, VTN, ARV1, SEPTIN8,
MAD2L1, SEPTIN2, ENPEP, HCK, WASHC5, NCKIPSD, NUP188, APEX1, FCGBP, KANK1, LARS2, ZNG1A, SOSTDC1, GUSB, UFM1, C7, ITGB3, EFR3A, THOC1, PPP2R3C, ZNF326, DEDD, HP, ACE, GPLD1,
FAP, SCRIB, SSX3, WASF1, ZFYVE21, DSC2, ACKR1, MED30, B2R4A9_HUMAN, SCAP, RAD1, MELK, PTPRG, SEMA4B, ORM1, NOTCH4, RAN, NCSTN, MRPS27, NRP1, IDNK, SPTSSA, NPIPB3, DEFB1, LAMA2,
CSTA, EPOR, RFTN1, EPRS1, METAP1, APIP, TMEM41B, MYADM, ARHGAP25, GLRX3, NCAM1, DELE1, PSG6, MS4A3, PTPRF, GINS1, FCN3, SCRN1, MZF1, KRR1, ARL6IP1, F11, TM9SF4, PPIP5K1, LYPLAL1,
MMRN1, MRPL20, APMAP, RUVBL1, IFT25, ITGB4, GOLM1, PTGDS, CAMP_HUMAN, ARHGAP19, EN2, LAS1L, NBR1, EIF4A1, C5, LPIN2, IL11, F12, NTHL1, MLC1, RGP1, REV1, ARLN, MYOT, TLX1,
FPR1, WTAP, FCRL3, SMAP1, NCAPD3, KNTC1, TAS2R14, APOB, CD44, MRPS30, ASXL2, SYT11, FHL2, EAPP, BCKDHA, LGALS3BP, HNRNPC, PML, ACAP1, SLC14A1, CEACAM1, AMZ2, GLYATL2, SP2, PIGR,
PDLIM4, LAMP2, TTLL12, HSD17B2, TRIP12, NOLC1, HPX, CLINT1, ZFR, ZNF24, RPL35A, C1RL, BST1, BRD3, NKX1-1, FPR2, DHCR24, TMEM94, PTPRM, TCN1, KEAP1, FAM120A, TLR1, SERPINF1, SART3,
RUBCN, MBTPS1, MANBAL, DUSP16, NEK1, CD302, ITIH2, ESCO1, TMEM242, PHF6, MRPL1, NCAPD2, HERPUD1, LTN1, CFI, CNTN1, ZSCAN9, ADD2, PUM3, ARL11, TNN, HEG1, NIN, RUVBL2, SDHAF3,
PCYOX1, HRH4, VAMP4, PTPRZ1, CD164, PPIL4, PON1, LTC4S, ITGB2, USP8, SIGLEC9, ATRN, FSTL1, PPWD1, R3HDM1, GPD1L, SAT1, LAMP1, C1D, TFPI, PRR13, ARHGAP15, BOP1, TFRC, KARS1,
ANGPTL3, KIAA0232, PTDSS1, ACAN, CNTN3, NUSAP1, NEO1, NRCAM, MIA3, HSD17B11, CPA3, PZP, KERA, MPO, CEPT1, PSMA3, HHEX, HLCS, RPS29, MTFP1, LANCL1, FETUB, CSPP1, HABP2, CLCN6,
ASGR2, CFAP95, NECTIN1, LTF, MAP3K4, DOCK2, RAB3GAP1, USP45, SERPINA3, NDFIP2, ICOSLG, C4BPA, FGB, SHMT1, CFL2, ETV3, UTP14C, SLA, DSG2, LIPG, FGL2, MLEC, LIPT1, BMS1, MBL2,
MASP1

Term: bone marrow
The soft, fatty, vascular tissue that fills most bone cavities and is the source of red blood cells and many white blood cells.
Identifier: BTO:0000141
Parent terms: part of skeletal system
Child terms with annotated genes: plasma cell (280); megakaryoblast (3); bone marrow cell (283)
